Chromosome 16
Sus scrofa, miEAA, miRBase Chromosomes mature

microRNAs (8):
- ssc-miR-103
- ssc-miR-146a-3p
- ssc-miR-146a-5p
- ssc-miR-218b
- ssc-miR-582-3p
- ssc-miR-582-5p
- ssc-miR-9799-3p
- ssc-miR-9800-3p
